# ZNF80 (zinc finger protein 80)

Organism: Homo sapiens
Source: ChEA3 tissue library, cervix
Content: genes co-expressed with the factor in samples of this tissue

Co-expressed genes (300):
WSCD1, KCNN2, ARC, ZFAND2B, GNG7, RPL7P30, RP4-669B10.6, RP11-69H7.4, RPL3L, AC090958.1, RP11-779O18.4, RP11-760D2.12, TMEM190, TPH2, OR8B9P, RP11-1149M3.2, OR7E18P, MECOM, RPL7P42, SENP3-EIF4A1, H2AC1, TOB2P1, CLDN19, MLLT11, C12orf57,
BIRC7, H3-4, SPTLC1P5, H2BC1, CRIPTOP2, AL022578.1, NTRK1, AC005786.3, IMP3P1, HIGD1AP5, PGPEP1L, NUFIP1P1, GPR61, AC245100.1, DLEU1, STPG4, RP11-299J3.6, RP11-671E7.1, TTLL13, TREHP1, RP11-397A15.4, NENFP1, H4C10P, AC078974.2, AC241585.1,
AC093826.1, TPI1P2, C10orf55, RP11-308D16.2, LL0XNC01-39B3.1, HSPE1P12, ABLIM2, TSSK6, CTC-308K20.4, RP11-566F5.2, MARCHF10, GDF9, TMPOP2, STK16, H1-12P, RP11-492I2.1, DNAJC30, SBK1, DBIL5P, CALR3, RP11-512N21.1, IL15, MTND4LP12, LINC03040, SH2D2A,
TPRXL, RP11-864G5.7, ELOCP28, LEKR1, RPS2P6, RP11-505K9.3, RP11-697E2.6, TRIM58, AL358852.1, MOCS3, UFSP1, RP11-60C6.8, RP11-572C15.3, RP11-480D4.4, STX16-NPEPL1, IL5, DPY19L2P2, AQP2, TMT1AP1, CES1P2, HIGD1AP13, RPL7AP65, RP11-666A8.11, RP11-305E17.4, HIGD2B,
AP001187.11, RP11-863K10.4, MED9, CBLL2, AIFM3, PARP8, HMBS, RP11-434D2.9, ITIH1, RP11-173M1.5, AL162151.3, MEMO1P4, SACK1C, WDR38, RP11-109L13.5, AC073072.1, SSR1P2, BTBD18, OR11Q1P, CTB-96E2.2, RP11-10O17.1, C8B, IFITM9P, TULP1, CTD-2320J21.1,
RFESD, LL0XNC01-138C3.2, ADGRF3, RP5-875O13.6, RP11-745A24.3, TMOD4, IL32, RP11-447H19.2, NAA11, LNP1, PPP1R1B, FOXC2, MIP, H2BC14, H2BC20P, SLC50A1, INPP5D, ATG101, CABLES2, RP11-381O7.3, AC004980.7, ZNF408, RPS20P21, ARIH2OS, PCP2,
OR5M14P, SEPHS1P7, SLA2, RP11-465I4.3, RP11-789L4.1, LLNLR-271C9.1, GARIN5B, SSR4P1, AC019206.1, RP11-430L17.1, TMCO2, VN1R11P, COX4I1P1, RP11-486O13.3, EPB42, DQX1, AC083855.5, H2BC19P, RPL29P14, ZNF717, CH17-53B9.4, SLC22A4, RP11-200A13.3, CTC-571O20.1, AXDND1,
RP11-408I18.9, PXYLP1, STPG2, F9, DPEP2, RP11-574K11.27, FABP5P5, CATSPERH, NUAK2, RP11-407P15.1, NUP210L, CHCT1, H2BC18, AC107081.1, NDUFB10P1, CEP44, RP11-65N13.6, HIF1AP1, SEMA4D, FAM86B3P, ATP6V0A4, DOC2GP, DNM1P38, TSGA10IP, RP11-478H13.4,
SLC6A2, CH17-270A2.2, ST7L, EIF1AD, DIS3L2P1, KIAA1614, RP11-75N20.2, ZAR1L, RP11-96L14.7, IFNA16, MAGEA2B, RP11-314N13.10, RP11-6F2.3, H2BC12L, AC241377.1, RBM4, CRIPTOP7, DUSP4, RP11-91K8.4, RP11-98D18.7, BANF1P3, TTLL9, RP11-114H24.4, MXD3, FOXL1,
RP13-122B23.9, CH17-140K24.8, RP11-744K17.8, RP11-779O18.2, MRPS10P1, RP11-5P18.1, RP11-1017G21.3, CHCHD2P2, HASPIN, GADD45B, MTRNR2L6, AC010970.2, ST13P12, GLYCTK, SLC25A39P2, EIF2B2, AC079354.6, RP11-548K12.6, MTRNR2L11, GSTO2, DDX28, CH17-472G23.2, PXT1, TPRKBP1, B3GALT4,
SEBOX, COX6B2, H2BC12, ABHD17AP3, SURF1, RPS15AP11, SRA1, KIAA2012, RP11-505P4.5, ACSM6, ZNF394, ALPL, BICD1P1, PRR13P4, SCARA5, HSD17B8, TIMM10B, PIGZ, PATL2, RP11-46D6.5, H4C15, PIGPP4, RTEL1-TNFRSF6B, PRKCE, RP11-745A24.1,
TBXT, RP11-63K6.1, MCF2L, AMTN, IFNA14, C1orf56, TMEM95, DUXAP6, MYL6BP1, AKR1B1P6, BNIPL, RP11-1113L8.7, DYNAP, H2BC21, CA14, C2orf42, SFTPA1, GAPDHS, ZNF79, RP11-184C23.4, CHRNG, RP11-361M10.4, RUMY1, BEST1, AL355480.4
